Ras GTPase binding (GO:0017016)
Danio rerio, FishEnrichr library GO Molecular Function 2018

Set type: genes annotated to a Gene Ontology molecular function

Genes (91):
rab11fip3, llgl1, rab11fip1a, bicdl2, rab11fip1b, tbc1d10ab, stxbp5b, ankrd27, xpot, sgsm3, dennd1a, tbc1d4, si:ch211-106h4, rims1b, rims2a, tbc1d2b, tbc1d9, tbc1d22a, pard6b, mlphb, pard6gb, sgsm1b, nup50, sgsm1a, llgl2,
clec16a, rab11fip2, tbck, vps52, si:dkey-121a11, rabgap1, ranbp3b, yipf2, tbc1d20, evi5b, si:dkey-151m15, tbc1d17, rims3, tbc1d14, tbc1d12a, hace1, adprh, ranbp1, tbc1d12b, si:ch211-266k8, si:dkey-238d18, rab11fip4b, zgc:63863, stxbp5l, tbc1d2,
si:dkey-76b14, mlpha, ranbp3a, rgp1, si:ch211-235m3, grtp1a, si:ch211-13f8, tbc1d10aa, bicdl1, usp6nl, sgsm2, als2a, antxr2a, rabgap1l, rims2b, si:dkeyp-19e1, tbc1d10c, tbc1d22b, pard6ga, si:ch211-239f4, tbc1d30, tbc1d8, pard6a, evi5a, myripb,
tbc1d16, si:ch1073-55a19, grtp1b, tbc1d1, yipf1, ralbp1, tbc1d9b, stxbp5a, rab11fip5a, tbc1d25, tbc1d5, rab11fip4a, rims4, dennd1b, drc4, tbc1d15
